GO term: anaphase-promoting complex binding
Species: Caenorhabditis elegans
Database: Gene Ontology annotations
Description: Binding to an anaphase-promoting complex. A ubiquitin ligase complex that degrades mitotic cyclins and anaphase inhibitory protein, thereby triggering sister chromatid separation and exit from mitosis.
Identifier: GO:0010997
Synonyms: APC binding
Parent terms: is a protein-containing complex binding
Aspect: molecular function
Evidence codes: IBA biological aspect of ancestor; IEA electronic annotation

Genes annotated directly (2):
- fzr-1 (Fizzy-related protein homolog): enables, IEA; IBA
- fzy-1 (WD repeat-containing protein fzy-1): enables, IEA; IBA
